# USF2 (upstream transcription factor 2, c-fos interacting) (part 1 of 7)

Organism: Homo sapiens
Source: GTRD 20.06
Method: at least one ChIP-seq meta-cluster of the factor in the promoter, -1000 to +100 bp from the transcription start site

Bound genes (18341):
RIPK2, IQCC, STIM2-AS1, RAB11A, AP001178.1, MCM6, ADRA1D, SGTB, MRM2, AP003680.1, GLUD1P2, LMCD1, SURF6, FOXJ3, DNAAF5, LINC01607, C1GALT1C1L, TMED9, PDXP, PPP1R7, CSDE1, ZNF674, MYO5A, DHRS12, POLR2E,
PAOX, LMTK2, NOP53, FSIP2, STK17A, KRTAP5-2, KIAA1671, CDK6-AS1, AL359915.1, DPH6, LLPH, ODC1, CEP70, PRDX5, BRINP2, RBM34, VANGL2, ELN, RPAP3, PHC3, ANKRD29, CASTOR3P, RPL22, CCDC63, LPIN1,
AL662791.1, UBE3D, PRKAR1A, ENSG00000278400, ANGPTL6, CNTNAP1, GLE1, ACTN4, PLCXD2, LINC01149, CMTR1, IBA57-DT, DPM3, LINGO1-AS2, RAB27B, MYH16, ENSG00000259695, FXR2, PDRG1, ALG1L9P, RN7SK, KAT7, EPB41L2, HERC3, ZNF718,
TEFM, SCAND3, ZNF890P, PIDD1, IRF8, DARS1-AS1, NME4, PMM1, CCDC9B, WFS1, MAPK12, TCEA1, ANKRD54, LINC02985, ZBP1, CIMIP2C, ENSG00000280419, ENSG00000259747, CHROMR, CFAP92, URGCP-MRPS24, CT62, ENSG00000260861, ENSG00000279372, PPP4R3B-DT,
KANSL2, C2orf15, DPYS, TNPO3, CCR2, TUFT1, MOB3A, HADHA, ENSG00000242001, RBP7, BBS4, AL157888.1, PXMP2, PRICKLE2, MRPL1, GRAMD1A, LINC03008, ZNF804B, EWSR1, ENSG00000261811, TRAPPC9, TCEANC2, NBN, DANCR, MIMS1,
ENSG00000262810, TIMM44, TJP2, ENSG00000228917, PHLDA3, CYP2R1, ANKRD19P, ENSG00000249307, LOC124909383, B3GALT2, DDB2, MDM4, BLTP1, ME3, RNA5SP158, SLC25A51, RABIF, LINC00667, H2AC15, SPINK2, TMEM14C, TMEM86B, DNMT1, CCNL1, CHFR,
LAMTOR5, PYCARD, SKA1, RBAK, TSEN15, SH3RF2, EMILIN1, FLJ30679, MRPL10, HAS2-AS1, ENSG00000236409, MIR181A2HG, MIR1284, LHPP, ABCA3, ZNF25, TOR1AIP1, ENSG00000226435, ENSG00000256742, ATXN10, HTR3A, TMEM45A, H2AC9P, MRPL32, NUDT18,
RYK, SGK1, RPL21P40, DNMT3B, SNED1, APOBR, MTRR, ENSG00000253603, LOC124901582, TLR1, SLF2, AC010336.1, MYLK, RBM12B-DT, GDI1, LBHD1, AC008743.1, SLC7A6, AL731684.1, AC018653.3, ENSG00000229694, RAD1, POFUT1, LINC02128, TMEM233,
ISY1-RAB43, CHAMP1, ANAPC10, ADAR, AC092675.2, ENSG00000142539, PBX1, DOCK5, CELP, NFYA, RNU7-200P, RNA5SP103, ZNF93, C15orf40, RPS27, ZMAT3, NDUFAF1, AL355297.2, ENSG00000256566, RABEPK, CHCHD10, ITPKC, ENSG00000198211, ENSG00000249345, PIEZO1,
NTAN1, NMRAL2P, ENSG00000272980, SDCCAG8, COPG2, TSGA10, TFPT, ENSG00000269755, SHANK2, TMED7, CFAP46, ENSG00000230415, ENSG00000267001, ENSG00000257818, TRMT1L, MPDZ, TRAF5, MYPOP, PCGF3-AS1, PTPN2, ALOX12, ENSG00000206145, ISX, LINC02014, XK,
SYNRG, MGRN1, AL031848.1, ZFHX3-AS1, KALRN, PTPRD-DT, ENSG00000223797, IL18RAP, FAM149DP, PLTP, ITFG2-AS1, LEPROT, ZNF519, MTOR, VAPA, ZNF607, DCAF12, ENSG00000242444, SEMA4C, GGA3, AK7, CRBN, POGZ, PDE5A, ST7-AS2,
RASIP1, ENSG00000283679, CEBPB-AS1, STAT5B, LINC02401, ENSG00000234350, GFOD3P, MAGI2, ENSG00000247199, AC009560.1, ENSG00000267598, TMEM273, PRR16, DNAJC7, GGT7, GPM6A, ENSG00000268790, SEPTIN5, ENSG00000273217, RIMKLB, KIF20B, USP30, ENSG00000262777, YKT6, ATXN7L3-AS1,
SEMA3D, ENSG00000258384, IDH3G, PRSS27, SNHG4, ENSG00000242675, SF3B2, ODR4, ZCCHC4, AC008440.3, PRKCSH, TRPS1, GSTM2, HCG18, DPY19L3, IMMP2L, DDX27, KLRG1, CAND1, CIBAR1, NINJ1, PRDM10-DT, C20orf202, PPP2CB, LAPTM4B,
DDX56, ENSG00000279243, POC1A, ZSCAN9, DEFB1, FBXW9, TTLL3, CACNA2D4, NKAPD1, EFR3A, G2E3, ENSG00000280003, ZCWPW2, LOC100505942, SIGLEC15, LINC01933, RBM38, CYP2U1, MKRN1, ANKLE1, ATP6V1F, TRABD-AS1, TCEAL9, BTBD1, XRCC2,
R3HDM2-DT, ENSG00000226261, ENSG00000256925, CEP162, MAGEA12, ENSG00000247317, ANKHD1-EIF4EBP3, RBM27, CCDC157, ENSG00000251396, ZNF16, C21orf58, GSK3A, CXCL2, LAMP1, BCAP31, CBARP, CD58, TSPAN6, CYB561, ENSG00000255507, DNAH9, ZDHHC5, SYNJ1, LOC100420658,
NCOA5, BUD13, MIR8059, DYSF, TPD52L1, TIRAP-AS1, RAB20, NDUFC2, CELF3, COL7A1, LIN9, ANKRD7, CAPRIN2, ZNF225, ENSG00000263884, H3C7, NARF-AS2, IFT122, EPS8, TEX9, SLC71A3P, CENPV, DOCK10, ELF1, PNPO,
CAMK2G, ENSG00000272146, RGS16, EIF4EBP3, WDFY2, CLDN14, RPS17, RANGRF, ENSG00000218261, TULP4, TUBGCP5, ENSG00000206828, SLC37A4, ACOT13, AURKB, WT1-AS, PGAP6, ANO7, GNB5, MTG1, LOC124905134, WDR11, MBIP, ZNF428, PPP1R16A,
PARD6G-AS1, ENSG00000272679, PHF7, NDC1, ENSG00000283263, CENPE, SPRY3, SRP14, GSK3B, CYB561A3, PM20D2, MYH7B, ASAP1, C5orf34, ENSG00000244560, UBR4, LIX1L-AS1, DNAJC3-DT, MDH1, AMN, CHCHD5, PDCD4, ATP1A1, ADCY8, MIR4488,
PNRC1, ZDHHC7, DDIT3, ENSG00000279775, MED25, NRAV, RNASE7, PTGES3L-AARSD1, AL031008.1, ZNF646, ERO1A, ENSG00000275674, GPR20, ZNF529-AS1, ENY2, ENSG00000279063, SERTAD1, BATF3, NKAIN4, ATP6V1C1, LOC105373888, UCHL3, OAZ3, PCK2, LPCAT1,
AL390195.1, TAC1, CENPS-CORT, DDX41, TIPE2, DMAC2L, CREBBP, GSAP, SNORD46, SETDB1, AL080276.2, PLOD2, FBXO8, DDX59-AS1, AC023509.3, UBE2E2, AC098850.2, PAK1IP1, CEP135, ENSG00000281501, AC254629.1, IGFL3, ELP2, MTERF4, EFHB,
STARD3NL, SCGN, RNASEH1, PHYH, IFT70B, LSM12, ZNF146, TM2D3, ENSG00000261431, ENSG00000261549, ALG11, LOC124903031, TTC23L, XPO6, ZFYVE19, NCKAP1, ZNF432, ENSG00000243501, FUT7, ERLEC1, KIFC2, ENSG00000229590, TIMM23B, UPK1B, SYTL1,
NOXA1, TPRKB, MORN5, LINC01409, TMEM242, PPP2R2C, TFAP2A, VAT1, CTSL, CANX, DNAAF11, ADAMTSL3, ENC1, NFRKB, LRRC74B, TMEM98, THRA, EPS8L2, LOC105373974, LSM11, EIF4A3, ZNF865, SLC35D3, GAB2, PUM2,
IGLVV-66, PYROXD1, TLCD3A, DACT1, TP53INP1, RBM25, NMRK1, IREB2, CCNJL, SYN2, ARFGEF1, ENSG00000268053, NUAK2, DCLK2, ENSG00000231643, AHCYL2, ENSG00000257476, KHDC1, CDKL5, EBF4, PGPEP1, MPLKIP, KLK2, FANCL, MRM3,
ENSG00000271938, MROH6, ENSG00000254275, PTDSS2, TEN1-CDK3, SRP54, NRN1L, PXMP4, CADPS2, LINC02953, LINC03014, POU2F1, AL137078.1, TBC1D30, ENSG00000229758, CES5A, AC034223.2, INKA2-AS1, ENSG00000225039, H4C8, HOXA11, PALS1, PELI3, MAPK9-DT, PMEL,
NAT14, AL139383.1, RNU6-559P, MORC2-AS1, MSANTD2-AS1, ALDOA, ENSG00000256843, SLC30A7, NUCLEOLIN, MT-TM, DBT, GAPVD1, ENSG00000272969, USP27X, MIATNB, ENSG00000275157, MTX1, VRK3, RBM33-DT, LOC100421257, VRTN, LOC100507053, MMP25, ZNF480, UBE2L3,
FBXO48, UCHL1-DT, DHX9, EZR-AS1, AL353771.1, ZNF226, MAGI1, EOGT, PIGF, AC006205.1, ENSG00000255136, GYPC, LDLRAD4, TMEM135, ENSG00000280211, MEX3B, ZNF581, LOC101927687, U2AF2, EIF5, AARS2, TBCEL, LIMS2, MIR17HG, LINC01089,
MFN2, LOC105373418, KRTDAP, TM9SF1, TNFRSF14, AVPR1B-DT, DUSP28, LRRC43, ZNF503-AS2, SMIM10L2B, ARMCX4, ENSG00000188223, ZNF554, KIDINS220, MIR5708, TOGARAM2, AREG, KTI12, UTP14A, TRAF3, ENSG00000260475, GOLGA4-AS1, AP006621.1, OGFRL1, MSRB2,
GNAI2, ENSG00000273025, ENSG00000232314, ANKRD39, TAX1BP1, PMFBP1, PACSIN2, PABIR3, LINC02078, ZNF548, PDK2, TMED7-TICAM2, STAT5A, MIOS, AC109460.4, TBC1D22B, RHOXF1P1, ENSG00000268364, RBM41, KRAS, ENSG00000259130, CERT1, KLC3, AC211433.2, CBL,
ASTL, AP001189.5, XRCC6, RAB23, BAIAP2L1, HNRNPM, PCBP1, ENSG00000267239, DPH2, GAS7, GLI2, XXYLT1, LDHAL6B, TOP3B, GET3, PRKACB, ENSG00000250264, MT-TG, ENSG00000267415, ERC2, AC005625.1, AP1B1, BAD, CHILL1, AADACP1,
AHR, ELL3, SERINC3, NME1, AL021707.6, SFN, SPRED1, SFRP4, FAM174A-DT, SCIRT, PPM1M, PRKRIP1, DALRD3, BCDIN3D-AS1, LENG1, MIR199A1, PBXIP1, AC005304.1, DCAF4, SLC25A22, NFIB, CIROZ, AC010969.1, PIK3R3, MYBPHL,
LINC02453, ENSG00000229715, HOXD4, TAF4B, LOC122455340, ROR2, NPEPPSP1, PRR5, ENSG00000226954, DRAM2, ABHD5, ENSG00000253330, INCA1, GPLD1, AC011815.2, ZCCHC17, TIAM1-AS1, DSEL, GJC3, MIR4766, PRSS51, P3H1, ADAT2, KLHL17, RELL2,
KIAA1958, ENSG00000274647, UMAD1, ENSG00000206549, PRRT3-AS1, RUNX3, COQ2, RALGAPA1, UBE2Q2P1, RPUSD2, PSMD6, IL13, GLUD1, CEMIP2, FANCI, ABHD12, SRPRB, KRT8, HEMK1, ZNF12, CMC4, TTLL1, ZNF580, SOCS2, AL645608.1,
MAGI3, WHRN, NTNG1, CPSF3, SSBP3, LINC02724, SRSF7, RFC5, WHR1, AC093249.2, WWP2, THAP5, MEX3A, CDC42EP1, PKDCC, PNMT, PLAC8, SELPLG, EMP1, DIP2C, FMC1-LUC7L2, RFT1, STOML1, BCL2A1, WNT10A,
MSI2, LINC00867, BTBD19, FAM133B, TMEM50B, AC127522.1, LZTS3, MDP1, ZNF778, COASY, PCDHGB3, AC091917.2, AC128709.1, LINC02273, SNRNP200, ENSG00000272282, ENSG00000251151, EMC3, ENSG00000235354, KCNK1, DNASE2, TNFRSF8, FAM171A1, CALCA, RNF170,
LSP1, ENSG00000227671, PLA2G15, LINC02209, LINC00973, LINC01140, ENSG00000261226, LYG2, TENT5A, ALG10, TAF1, ZBED4, FOS, ACTR10, RBCK1, SLC25A53, TNKS2, NCK2, ENSG00000270761, TSLIG1, INSR, HPF1, CHAC2, ENSG00000272663, UTP15,
SDK2, TRNAU1AP, ENSG00000272525, TCN2, TMEM191A, ZC3HAV1, HDHD2, HAUS5, MTHFD2, PDCD11, CNDP2, C11orf58, ENSG00000272888, LENG8-AS1, MTCL2, OPRL1, TOMM40L, SLC46A3, RUVBL1-AS1, ENSG00000244619, SCN8A, ENSG00000279742, ANKRD20A3P, WWOX, SRP72,
SIRT6, TRUB1, KRT18P15, NFKBIA, ENSG00000272869, HOXA3, TMEM35B, TIMM17A, ENSG00000218976, H1-2, LINC03062, FSD2, FAS, LRP2, ETNK1-DT, PDSS1, ENSG00000231232, ZNF619, CCS, PDE8A, ENSG00000247324, KAZALD1, DENND10, MIR3187, HACD1,
BRCA1, LOC105374971, HCN1, AC116036.2, TMEM268, DGKI, AL139035.1, FAM117A, INO80E, SDHC, CEP290, ENSG00000228393, AL353801.3, ENSG00000272145, PDPR, ENSG00000173366, FIG4, ENSG00000279190, IMPDH1, ENSG00000277599, C20orf203, CCNF, LINC01431, ENSG00000271918, ENSG00000258503,
C19orf81, PRKAG2, ENSG00000229927, PRCD, ERCC2, AK9, ENSG00000234261, ATAD1, NPHP1, TUT7, QTGAL, VDAC2P4, ENSG00000277572, LINC01567, TAS2R1, HEATR3, AC005381.1, CD70, ENSG00000176124, KIAA0232, ENSG00000259609, AC133919.2, CENPT, SLC12A4, ACOT7,
MAD1L1, ATOX1, MYO7B, CPPED1, WNT2B, ENSG00000279174, BANF1, RNVU1-21, CALR, OSBPL8, C8orf33, KLHL11, MED11, MTREX, PRDM1, RHNO1, NCALD, ENSG00000260828, NUP93, USP14, PET117, PRPF6, DNAJC27-AS1, RPL34P20, EI24,
GLMN, EXOSC8, CYP39A1, TBC1D12, ELAC1, CIB2, ENSG00000229599, SYT7, LRP6, ZNRF1, EIF3M, ADAMTSL5, VPS37A, MRGPRX7P, MRO, MBNL3, RPS3, DDX49, LEAP2, ENSG00000273189, SFXN5, BRMS1L, RNU6-118P, CTBP2, CARNMT1,
HOXC4, MIR4672, TRAF3IP2, MIR6833, HDAC10, UPF3A, DLST, EHBP1, ENSG00000259088, LOC100652758, ENSG00000262031, FBXO33, ENSG00000272752, LILRA2, STON2, TSNARE1, TMEM184C, ZNF829, KLHL8, AL132796.2, ENSG00000274356, ENSG00000214826, CTHRC1, MRFAP1L1, ZBTB32,
EDN1, ENSG00000279281, MT-TA, MTFR1, UPK3A, GEMIN5, RAPGEFL1, NAGPA, PAQR9, ACADVL, SLC71A1, AL160408.2, ENSG00000254791, INPP4B, KCTD20, SRRD, ENSG00000255439, CENPC, ASPHD2, ASTILCS, GCC2-AS1, DDX5, PLIN5, KANK1, U2SURP,
STK25, SEL1L, ATG4D, ARL4A, MAD2L1, DIMT1, PRDM4, AL451085.1, ZNF879, LOC105372165, PYY, DDX59, AC090607.4, YIPF4, HEBP1, DCAF17, AC058791.1, TOLLIP, HMGA2-AS1, PSEN1, TRGV7, DTD1, METTL4, AC025265.2, CREB3L2,
ENSG00000270775, MCRS1, CLYBL, BTG3, TAL2, LAMB3, SREK1, MVB12B, ENSG00000228512, LPIN3, HEATR4, ARMCX1, SMC1A, ENSG00000231711, NACAD, TAPBP, ATP8B4, PSMD14-DT, SLC30A3, AC010271.2, LOC105274304, ITGA3, PLCB2, LMBR1, MYO5C,
FABP6, ENSG00000278966, LINC00301, LOC100506235, RPRD1A, LINC01558, CD68, ENSG00000234575, KBTBD2, GPHN, SCRN3, MYO1C, PLEKHM2, SGF29, AL033379.1, SNORD27, ANKRD26, FBRS, GCLC, ENSG00000260742, ZFAT, CRAMP1, C1orf74, USP9X, FLJ13224,
IST1, RCCD1, FKBP10, HOXA10-AS, MRTFB, CCDC15, FMO5, EIF1AX, KIFC3, TPM4, LINC01748, TCTN1, ZAR1L, ENSG00000230185, ENSG00000255139, USP3-AS1, HDAC4, ASB7, PPTC7, SURF2, METTL5, VPS8, LOC124902453, BRPF1, LRR1,
GPRASP3, ENSG00000245552, FHIP2A, NUP210, LSM6, COQ8A, TEX55, RAB11B, GLCCI1, GPR35, ENSG00000273654, ENSG00000249141, CPM, NDUFB9, KCTD15, CDH17, FSAF1, RPS8, SLC35A5, LINC02615, RNVU1-3, PDIA3, LOC105372738, MRPL16, NAGLU,
AC009403.2, PADI6, DIAPH3, ENSG00000270954, MCM8, RB1, PLEK2, ALOX12B, GPR37, CDC25C, C1orf159, GTF2F2, ADD3-AS1, LIPT2-AS1, PGS1, ICE2, ENSG00000254314, CREBL2, ADCY7, AC016700.3, AFDN, ENSG00000257488, PLEKHA8, SUN2, SACK1A,
FN3KRP, C1QTNF2, NADK, OLA1, SLC30A4, ZNF669, SNORA74D, HEXA, ENSG00000249673, JUP, U2AF1, RNA5SP280, PUS1, SHLD2, AC018866.1, COLGALT1, LINC01144, CYTIP, TCP1, PIERCE2, IL1RN, ENSG00000228485, ZNF467, ROBO1, ENSG00000224093,
SSTR3, NAE1, PUS3, DDX19A, ATP5F1B, EXTL1, GADD45GIP1, RFTN1, LCN10, SLC4A2, GRK3-AS1, SERF2, INO80, WDR97, ENSG00000272298, ESRP1, ENSG00000226853, LOC105369167, SLC25A47, COL4A2-AS2, NICOL1, CPQ, STX5, RNVU1-4, ZDHHC22,
SLX4IP, CYB5R3, ERAL1, MLXIPL, MRPS25, AC025162.2, AC025262.1, GEM, LCLAT1, INTS12, KIF1A, NSUN4, PRKAG1, ZKSCAN4, IL40, ZSWIM9, SLC26A11, NFE2, AL356652.1, PACC1, SPECC1L, RALBP1, ENSG00000236834, AC233992.3, IFT56,
LINC01270, NF1, ZNF287, THUMPD2, AC074044.1, TRIM41, DEDD2, ERH, ZNF689, HS3ST6, SEMA3B, RCAN3, RHOG, PRAME-AS, NOX5, ENSG00000257830, RACGAP1, ARPC5, MIR3679, ENSG00000257808, APLN, MCM4, FCRL4, MEF2D, NPTX2,
HSPE1, MIR4638, COPS3, ENSG00000259060, MRPL4, SNORD36A, ZBTB34, EMP3, PTPN11, PRKACA, LMNB2, PLD6, ENSG00000182621, VEGFA, MT-ND2, ENSG00000279901, GSDME, LAT2, RC3H1, SPIN1, RPL27A, CCDC148, SRF, IDI1, TENT5D,
RNF216, TEDC1, ZNF235, SPPL3, ENSG00000224727, KRTAP5-14P, DRAXIN, RNU5A-1, CAB39L, ARHGAP21, ARL17A, ENSG00000260702, ATG13, TNXB, AL121583.1, AL512506.1, MEX3D, SETDB2, CELSR1, PTGES2-DT, LYSMD4, CPN2, ZNF10, RBIS, NAA16,
AGPAT5, BRPF3, RASSF4, ZNF45, ENSG00000257155, RNU6-92P, OTUD6B, EMILIN2, CERCAM, AC125494.1, AC092436.3, MIR4252, SMIM26, KCNIP3, ZMYM4, IGHD4-11, PPP2R5C, ENSG00000280537, ENSG00000253468, ZFAND2B, RPL36AL, CUL1, AC006116.9, UGP2, MIR607,
MPND, SNAI3-AS1, LINC01426, RELL1, ASB2, ENSG00000276784, CYC1, ZNF7, ATP1A1-AS1, ENSG00000277466, BAG5, ORC2, ZNF114, EFCAB6-DT, HSD17B6, MIR567, KRTAP12-2, TTC7A, CARD8, RPL37, CYCS, SKP1, DYRK3, FBLN7, SART3,
LINC01777, CALM3, AL122035.2, WASL, RNA5SP207, DIDO1, KLF2, MMUT, HOXB3, AC008154.1, RNU7-1, RHOBTB1, LIMK2, EEIG2, ENSG00000235010, MAF1, IMPDH2, NFIA-AS1, SNORA71D, MAST3, WDR76, VPS50, ENSG00000248334, BIN1, CCDC134,
PPM1N, WNK1, SUCLA2-AS1, ELP4, OR4F13P, LINC03235, EHD1, ATP13A2, ENSG00000261348, MIRLET7IHG, ENSG00000280117, ZNF780A, SPDL1, KDM1A, FBXL18, SNHG31, USP34-DT, LOC124904863, CYFIP1, RN7SKP193, SYNE2, UBE2V2, RBM8A, ENSG00000279444, SLC25A32,
SNORD13, ZNF385A, TXNIP, ENSG00000214796, LINC02040, HGD, ERVE-5, BCL9, CD2, RIPOR1, TERF1, ENSG00000262587, PDE6D, COX5A, BAHCC1, TUBB8P11, RPE, SRSF3, AC073842.1, METTL27, ERBB4, LOC105370921, MRPS24, GRIP1, RPS16P6,
RAB26, RNU6-1276P, CR1L, MRPL2, RDM1P5, LTC4S, TMEM121, LINC00661, SETD9, USB1, ZNF687, HEIH, ENSG00000273259, AC108134.2, PPA1, STXBP5, LINC02363, SAXO5, ATP5MC2, TAF12, ENSG00000233203, AL049597.2, TRAF3IP2-AS1, PRR7, GMPPA,
ACTR3, TAOK1, NR2E1, WWC2-AS1, MATCAP2, PSMC3IP, RBL2, FAM32A, LINC01399, AL023806.1, TGFB2, TMEM218, RPF2, MIR6737, SCLY, TMEM145, TFG, LINC01856, ARMC1, H2BC15, LILRB3, AGT, STIM2, MIR574, POMGNT1,
ANAPC1, GSE1, DEPP1, JMJD7, STAG3L5P, CSH2, NACC1, ENSG00000230641, KLF11, TESK1, ENO1, TSKU, FNBP4, GALNT11, DNER, RN7SL2, KLHL24, INTS3, IRAG1-AS1, LOC729732, DYNLL1, PCGF1, DHX40, FKBP11, CREB3L4,
SSBP1, MRPL35P2, AMT, HECTD3, ZNF561, PDHA1, ENSG00000233996, RFFL, LINS1, RMND5A, AC021483.2, RCE1, C19orf47, ENSG00000231991, SEC63, AL357793.1, AC233992.1, MCMDC2, CALM1P1, SRRM5, LINC01359, ENSG00000229291, CWC27, KLHDC10, H2AC11,
ARVCF, ENSG00000237947, AC118754.2, GNG2, KLF1, MFSD2B, SSR2, SAMD13, BSDC1, FIGNL1, ERGIC2, UBE2H, LINC01513, ENSG00000265028, ZNF136, ZNF790, NLK, ESPNL, LGALS3BP, ENO4, EEF1AKMT2, SLC4A1AP, PAN2, EMC9, LCDR,
RNY1, NDUFS8, GUCY2GP, BNC2, CTPS1, ENSG00000274086, ZNF410, ANGPTL8, SNX9-AS1, CTSA, GTF3C5, LY75-CD302, FBXO38, RNF31, POLQ, SOS1, MRNIP, ATOH1, MAMLD1, CNGA4, ENSG00000236281, PEAK1, RPUSD1, PPM1G, RAP2C-AS1,
CCNH, SCG5, MSMP, MTA1, SPAG16, RPS2, POLG, C18orf54, CDR2L, ESF1, SRSF2, CLEC17A, LOC102724877, ZNF155, DPYSL4, RECQL5, BUD31, SLC12A7, RFX5, IL16, DNAJA3, ENSG00000262879, OPN3, NCOA7, EIF5B,
NACA, CSF3, WSCD1, DMXL1, ATP5PDP1, ENSG00000258668, PWWP3A, KRTAP17-1, ENSG00000253695, SPRY4, TMBIM4, RTL6, ARPC4, ENSG00000250362, ERG, AP000350.5, LNX1, COTL1, ENSG00000254854, TOP1MT, ENSG00000283224, HEATR5B, SNHG8, FGFR1, TRAJ1,
TEDC2, MSTO1, PLEKHF2, ENSG00000119812, AC145207.2, SLC37A1, PSRC1, SRRM3, TMEM161B-DT, AC027088.1, ZNF706, PSD, LINC01271, ZNRF2, TXN, ZNF260, FUNDC2, TMEM184B-AS1, PSMG3, GPS1, ZNF343, GDPD5, ENSG00000245385, GIPC1, ADAT3,
ENSG00000257582, NIPSNAP1, ENSG00000272502, HLA-DRA, PAQR4, GMEB2, UBXN6, ZNF419, AC005523.1, PDE11A, PARK7, KIN, ZAN, ACLY, GNA13, YIF1B, ENSG00000276528, FAM110A, USP22, ENSG00000255145, HM13-IT1, KANSL1, AC008736.2, FAM86C1P, PARPBP,
Z82244.2, PSME2, MUS81, SP7, GBX2, BTG1, ENSG00000261832, TIPIN, LGALS7B, LLPH-DT, ENSG00000177337, ZNF766, PDXP-DT, AC026471.4, SPMAP2L, LCA5L, ENSG00000280022, SFTA2, MOCS3, CIB4, FAM180A, AMN1, AP006287.2, AL390816.2, APOL1,
RAB2B, UBC, KMT2C, ATAD2B, CBX2, ZHX3, VPS35L, VOPP1, ZNF77, POLR1HASP, LINC01053, C1orf21, PHF24, RBM15B, NKD2, APLP1, MPG, ENSG00000167459, LCN15, CDC20, NCBP1, MIR4739, PANK1-AS1, RNU5B-1, ZNF337-AS1,
TRIR, HLA-A, SRBD1, RNVU1-2, BNIP3L, KCNJ4, RAB31, GTF2A1-AS1, ENSG00000249738, ESRP2, NBAS, TSEN54, AC008763.1, IGHVII-49-1, ZNF141, SNN, AC004895.1, ATF5, ENSG00000261606, ENSG00000272459, ZNF555, NANS, SLC25A44, ECD, SLC25A29,
CHMP4B, COL12A1, SCARNA16, UQCRC1, HELZ, SNORA64, CSTPP1, CAPN1-AS1, ACSS1, SMARCD1, MIR4492, NSMCE4A, RNH1, MORN1, GOSR2, POLD2, ENSG00000272438, MT-CYB, ATL3, AP1G1, SYNPO, AL592164.1, PITPNA, DGKQ, L3MBTL2,
GOLGA1, TANC2, MIR378D2HG, ENSG00000272524, ZNF717, GTF2H3, RNU4-38P, STUB1-DT, LYST, FOXL1, ENSG00000242073, RNF122, CHURC1-FNTB, VPS53, SUZ12, KIAA1191, AGRN, ENSG00000236779, ENSG00000260430, STMP1, GNG7, ARHGAP23, AC127496.2, ENSG00000260641, NEURL2,
ACTBL2, CZIB-DT, RPRD2, AC011498.1, FAAH, NIPAL1, HAT1, STIM1-AS1, SORBS1, ARLNC1, NELFE, LRRC1, SPTAN1, ENSG00000280287, CCDC13-AS2, TMEM37, AC006511.4, IL17RD, MIR7153, PCYT1A, AL353732.1, ZNF841, APBB3, SON, CHIC1,
NCAPH2, ST7L, RCOR1, CD82, TRIM56, RFWD3, PPIB, MIR3142HG, LRRC4C, RNU1-1, CEP112, EIF3J, SZRD1, ZNF699, IGLV4-60, TBCB, YAF2, PMS2, LOC124900217, FOXO3, CAMK2B, BIVM, ZNF517, HIKESHI, CD81,
GLT8D1, COPS2, BZW2, RAB4A-AS1, OCIAD1, GRM7-AS3, SLAMF7, CTNS, GLYCTK, TTC23L-AS1, GGT1, CDK2AP1, ENSG00000206120, INSYN1, AC084781.1, LINC01742, ENSG00000227799, CSRNP1, ARHGDIA, ARMC10, RHOF, UBE2G1, CDK20, EOLA2, RPL21P96,
XPC, LINC00488, TFB1M, CNEP1R1, PBK, H2AZ1, EIF5A, PMF1, CDON, ZNF252P, ZBTB25, MECP2, AGAP2, CORO2A, LCA5, AL355482.1, LPXN, ENSG00000231196, ZNF433-AS1, UBAC2, AP000692.2, SDAD1, AL450267.1, ENSG00000251445, ENSG00000273249,
ENSG00000257545, OTUD6B-AS1, ENSG00000281808, CLPX, RFESD, AC092120.1, PLA2G4C, PRRX2, LOC122526780, LDLRAP1, SRD5A1, DENND6A, ENSG00000230637, CCDC126, ENSG00000239944, CDYL-AS1, LHX6, IGLV3-32, CNOT7, LOC124901405, LRRC58, DUSP18, SUSD5, PSMA5, AGPS-DT,
NOL12, ENSG00000279605, ORC5, ANKRD13B, CHCHD4, ENSG00000220347, POLR2M, LINC01600, AL121944.1, HPS3, FAM53B, SLC25A20, WDR35-DT, DMXL2, CSTF1, MNX1, AP2A2, AL139099.4, WNT10B, MATN2, NIN, SPATA24, TCEAL4, URB1, AC138207.4,
CDKL2, TINF2, CASK, VTI1B, AKAP8, XIST, RPL39L, AP001267.1, LINC01381, ZAP70, ANKRD33, FKBP14, ZIK1, AQP6, BLOC1S3, SYNGR3, TMSB15A, NOL4, FOXRED1, RNA5SP429, HMGN2, IKBKG, COQ6, RPL13A, LOC101929538,
SRGAP3, PNPT1, DYNLT2, GOLGA6L2, MRPL55, GPR107, NOP56, POLG2, PHF2, INAVA, AC010320.3, RNU1-2, ENSG00000253917, VMAC, DYRK1B, ENSG00000266929, SGK2, AC011466.1, DNAJB4, TMX2-CTNND1, STX3, ENSG00000283563, TCTA, TEX12, RPP30,
ZNF649, C11orf24, ENSG00000228801, ZNF561-AS1, COXFA4, BTG2, DDX24, YBX1, RPL13P14, DSE, ENSG00000237265, KATNAL2, ENSG00000243680, ENSG00000255236, MAN1C1, ZNF786, AP003119.3, PLBD2, ENSG00000249262, FOCAD, CHD7, ABT1, ENSG00000148362, PFDN6, CHKB,
CNTROB, LRP12, CRTAP, LOC105376805, NDFIP2-AS1, AC021483.1, AL023881.1, TP53BP1, ENSG00000234282, TNS1, SSC5D, ANKRD31, ZFR, ENSG00000229836, TMEM116, XYLT1, NEK9, UTS2B, GALNT9, SEMA6A, ENSG00000259641, GFAP, UTP6, POLR2I, PPP1R14A,
NKRF, DAPK1, PGM1, ENSG00000271284, ENSG00000280046, RCC2, SCPEP1, MUC3A, ENSG00000204055, ZNF697, MIS18A, EDEM2, KCNU1, ZNF563, HNRNPR, SALL4, ENSG00000225813, IQGAP3, AC010907.2, H6PD, C6orf47, ELOVL3, LINC02201, MRPL50, ZBTB2,
WASHC3, ZBTB42, BIN3, MPPE1, ENSG00000229989, CDYL2, OTULIN-DT, KIAA0930, KRTAP4-2, ZDHHC4, AC004839.2, AC244034.2, MIR148B, PRKD1, AKAP19, ENSG00000267477, TEF, GSG1L, ENSG00000225582, BABAM1, CLIP1, ZBTB1, CCDC12, SMARCD2, CASP8AP2,
ENSG00000261645, AC106028.2, VPS36, TRIP4, ENSG00000265257, NPW, FBXW2, DRC1, CARHSP1, NMNAT3, HSD17B11, PARP11, LMAN2, CENPF, SV2A, IKZF3, ALG1, AC091271.1, FOXD3-AS1, WLS, ENSG00000225905, SETD2, QTRT1P1, GLB1L, EIF3A,
ENSG00000271855, SKIDA1, AC017083.1, TTBK1, TMEM184B, RETN, GFPT1, ENSG00000237436, AL359881.3, ADGRE5, AC010261.1, RPS27L, CCDC59, CST5, PLAU, PLCD3, SLIT1, WDR4, AGTPBP1, RHBDL1, SLC35B1, SLC67A2, MIR3189, MIR4317, USP35,
ENSG00000273299, ETFRF1, LOC105377043, MAVS, AP002770.1, AC012313.9, CASC3, AL133215.1, CHCHD6, CSAG4, LDLRAD3, ENSG00000279689, EREG, TFEB, CDC42EP2, MYL7, ENSG00000100101, USP41P, TMEM109-DT, MTG2, ADGRD1, RTBDN, UCN2, ENSG00000281311, TNNI3,
ESYT3, HMG20A, CAST, LRRC8D, ITPRIPL2, KRT1, SNX15, AGMAT, C11orf21, SETD5, LINC01844, SAFB, SPATA6L, ENSG00000257271, AC002310.2, ENSG00000273137, NCKAP5L, ILRUN-AS1, VAPB, AC068987.2, ING3, AC022613.2, PLPP2, SLC45A2, TDRD1,
SERPINE1, MARCHF3, NT5DC1, SNX10, ZNF34, ENSG00000279539, METTL22, TM9SF3, PARP4, MYO1G, RNU6-951P, AC137579.2, PUS7, U73169.1, ENSG00000257433, SAMHD1, MAP1LC3B, LINC01410, LMNA, LRRC41, MIR346, STX6, ENSG00000229947, ZNF608, TRAV3,
DCK, LRIG2, RPPH1, RNU4-41P, AL121985.1, PTAR1, PCNX3, LINC03015, TRPT1, AL390066.1, AC132872.2, NPR3, CCNB1, MRPS26, ENSG00000255533, PALM, ENSG00000244239, ATG9B, ENSG00000245261, TWF1, ENSG00000251298, ZNF611, DENND2A, SH3GLB2, ENSG00000267881,
PCBD2, PLSCR4, ACSS3, CACNA1G, FGFR4, ZNF589, PBX3, ENSG00000251535, AKAP3, ZNF37BP, NFASC, ZFP1, ENSG00000273257, TMEM67, NHSL1, C1RL, WFDC10A, SULT1A1, RNFT1, SLC6A12, AL449423.1, AMIGO1, UEVLD, LINC02223, ENSG00000251003,
LDHC, ECSIT, TUBB8P1, ENSG00000249967, MDN1, NSD2, NXF1, RPAIN, TMTC1, GALT, MIR6853, ATL2, VMA12, AC060234.3, NNT, RNF4, SENP3, KAT2A, ZNF8-ERVK3-1, LINC01639, TRCR1, BTAF1, TM2D2, FRAT1, KRT8P15,
ZMYM3, PCBP3, KBTBD7, ENSG00000174930, DRC5, ARMH4, CFL1P1, NPM1, GARNL3, F5, HDAC9, MAJIN, ZNF587B, ENSG00000260537, SLC9A7, ENSG00000257252, ZNF844, TENM4, ENSG00000249844, CENPK, DNMT3A, KLC4, TGM7, CD79A, ARL14EPL,
LRRC56, PON1, GRIK4, FBXO41, CDK11A, DOLK, CCT6P1, AL583722.2, MIR4706, SRSF1, IFT25, ENSG00000246250, AVPR1B, BRD8, IDS, CYBC1, SLC19A2, FBXO36, FKBP7, MROH2A, PIGM, SLCO2B1, POLR1A, NLRP1, AC093512.1,
CCDC68, ENSG00000268564, YWHAE, ALG6, HAPSTR1, TRPM7, NFIA, ENSG00000229388, GSTZ1, ZBTB6, RPS6KC1, IGSF22, AL162258.2, ARHGEF25, PAICS, EEFSEC, ATP5F1D, ENSG00000273341, AL391069.3, FHIT, DENND2B, LPAR2, NCK1, PTPRF, SNAPC2,
OPTN, BCL6, HNRNPF, UBE2J1, VSTM2A, BCKDHB, ENSG00000236099, CCK, ECHDC2, LRRC37A3, TXLNGY, CSNK2A2, E2F2, NR0B2, CHST11, ENSG00000255835, ZFAND2A-DT, AC073389.1, ABCF1, ANAPC2, FGD5-AS1, CAPN7, PLXND1, DUOX1, SSUH2,
INTS9, HARBI1, APH1B, PCAT19, TMC4, NFE2L1-DT, RNU6-1309P, RIT1, XPNPEP3, BCAT1, GSDMA, NAT10, OXLD1, CXCL5, GJA3, TMCC2, ST6GALNAC4, SMIM1, SNAPC3, EP300, KCNK9, ATP5F1E, THSD4, TEX38, CLPSL2,
RNU6-763P, ARSA, ENSG00000234115, MGAT1, IFT54, ADIPOR2, AC090844.2, ZNF747-DT, AL121892.1, SMC1B, WDR25, OR1X1P, ENSG00000259316, ENSG00000268163, GIGYF2, RAP2C, GCC2, RMDN1, RFKP2, RNU4-73P, CLDND1, PBX4, CACFD1, PRIMPOL, CDK10,
SMARCAL1, RECQL4, PHF11, AC009720.1, AP003031.1, MAP2K5-DT, GGCTP1, KLHL28, GEMIN2, FAM20B, ENSG00000215440, WASHC2FP, NXT1, RAB1A, KLHL36, RASGEF1C, FAM151B-DT, GNA14-AS1, MIR3661, HEATR5A-DT, COX11, ASNSD1, WDR91, AC020765.2, TGFB1I1,
BICRA-AS2, ENSG00000229666, RRP7BP, POGLUT2, FAM86MP, SREK1IP1, TCF7, NUS1, KLF15, FOXM1, SNORA17B, AP005264.1, CAPN12, CDCA4, STRAP, ENSG00000254712, MIR615, DRC4, BACE1, PHACTR1, ENSG00000265818, XKR6, ENSG00000256209, Metazoa_SRP, RFXANK,
NMU, ENSG00000227036, ENSG00000213300, ZNF552, STK36, MIR1910, HMGA2, NOSTRIN, GLS, LINC00620, RPL7AP82, PPP1R14C, ZNF28, SGMS2, TP53RK, THAP3, SPATA41, RHOB, ANKRD36, BZW1-AS1, ENSG00000159216, BBS10, STAP2, ZNF571-AS1, SLC39A13,
ENSG00000281656, UBR1, ZNF280C, NEPRO-AS1, ENSG00000268870, TMEM186, HOXB5, ENSG00000255331, WDR70, WIPF2, ANKRD16, CAMKK2, TPST2, SNORA74C-2, MAD2L2, ATP2B1, SSTR5, DUS4L, CCDC22, LIPA, MCM8-AS1, DLG2, GPR160, SP1, NINJ2-AS1
